Organism: Homo sapiens
Source: Enrichr library DepMap CRISPR GeneDependency CellLines 2023
Set type: genes whose CRISPR knockout reduces the fitness of a cancer cell line
Resource: https://depmap.org/

Genes (466):
ABRAXAS1, ACD, ADGRE2, AKIRIN1, AKR1B15, ALG10B, AMDHD1, ANAPC7, ANGPTL6, ANKRA2, ANKRD65, APC, APLP1, ARF1, ARHGAP27, ARMC6, ARPP19, ARRDC1, ART1, ARTN, ATP1B3, ATP23, ATP5ME, ATP5PO, ATXN2,
AURKAIP1, B3GNT2, B4GALT7, BAZ1B, BLTP2, BRI3, BRI3BP, BTG1, BTN1A1, C16orf95, C17orf58, C17orf75, C1QBP, C22orf39, C2orf68, C8orf33, CABLES2, CACNB3, CAD, CADM2, CALCA, CAMSAP1, CAPS, CBLC, CBLL1,
CCDC12, CCDC142, CCDC9, CCND3, CD2BP2, CDKN2AIP, CENPO, CEP131, CERK, CERS2, CFAP95, CHCHD3, CHRND, CIP2A, CLDN6, CLUH, CNPY2, COA3, COIL, COMMD5, COMMD8, COQ2, COQ8B, COX18, COX5B,
COX6B1, COX6C, CPAMD8, CS, CTDSP2, CTTN, CXCL2, CYB5B, CZIB, DDX19A, DERL2, DNAJC30, DPM2, DPM3, DPY19L2, DPY30, EBI3, EDAR, EED, EEFSEC, EFHD2, EIF3K, EIF5B, ELOA, EMC4,
EP300, ERCC4, EXOC2, EXOC8, FAAP20, FAF2, FAM168A, FAM174C, FAM229A, FAR2, FBLIM1, FHIP2B, FKBP1A, FOSL1, FOXO3B, FOXS1, FPGS, GAGE12H, GATAD2A, GDF1, GGCX, GID4, GLI4, GOLGA6B, GPR20,
GPRIN2, GPX8, H1-2, H2AC7, H2AC8, H2BC14, H2BC18, H2BC26, H3C1, H3C11, H3C4, H4C7, HCFC1R1, HCRT, HEXIM1, HID1, HIKESHI, HNRNPR, HORMAD1, HOXC4, HOXD13, HSBP1, IER3IP1, IL6R, INHBE,
IPPK, IRS2, ISYNA1, IZUMO4, JPH4, KAT2A, KBTBD4, KCNJ9, KIAA1143, KIAA2013, KIF18B, KIF26A, KLF10, KLF16, KLHL11, KMT5B, KNTC1, KRTAP4-3, KRTCAP2, L3MBTL1, LAGE3, LARP1, LCE3A, LCMT2, LENG8,
LIG1, LLPH, LMNA, LRP1B, LRRC37A3, LSM12, LSM14A, LSP1, MANF, MAP3K10, MAP3K20, MARCHF5, MBLAC1, MBNL1, MCCD1, MCEE, MDH2, MDM2, MED19, MEIOC, MEN1, METTL17, MIB1, MICOS10, MIEN1,
MIMS1, MIPEP, MKRN1, MPV17L2, MRM2, MRPL16, MRPL18, MRPL19, MRPL28, MRPL50, MRPL51, MRPL58, MRPL9, MRPS28, MRPS30, MRPS31, MTMR4, MTRFR, MYEOV, MYO18A, MZF1, MZT2A, NACC1, NAMPT, NANOS3,
NAPRT, NASP, NCOA1, NCOA4, NDE1, NDUFA10, NDUFA5, NDUFA6, NDUFA7, NDUFA8, NDUFAF3, NDUFAF4, NDUFB11, NDUFB4, NDUFB6, NDUFB8, NDUFS2, NFE2L3, NFKB2, NFRKB, NFU1, NIPBL, NISCH, NME2, NOA1,
NOAZFP, NPEPPS, NSUN4, NT5C, NUDT16L1, NXT1, OBSL1, OLIG1, OR2T2, OR2V2, OR4C46, OR4K1, OR4N2, OR7C2, OTOP2, P3H1, PAQR3, PARL, PBXIP1, PC, PDCD5, PDCD6, PDHB, PDPR, PDSS2,
PEX1, PFKFB4, PGAM5, PIGH, PIGY, PIK3CA, PKN2, PLA2G1B, PLCD1, PLEKHJ1, POFUT4, POGZ, POLE4, POM121, PPIH, PPIP5K1, PPM1D, PPM1G, PPT2, PRAMEF18, PRKRIP1, PRMT2, PROCA1, PRODH2, PRPSAP1,
PSMD9, PSMG1, PSPC1, PTH2, PYURF, QRICH1, RAB43, RABL2A, RAC3, RANBP3, RARS2, RASA4, RCC1L, RCOR1, RERG, REV3L, RFWD3, RHPN1, RILP, RMND1, RMND5A, RNF181, RPP25L, RPRD1B, RPUSD3,
RPUSD4, RRAD, RRP36, RSAD1, SACK1E, SAMD4B, SCAF1, SCG5, SCNM1, SCRN2, SDF2, SDHB, SELENOH, SERF2, SETX, SFR1, SGPP1, SH3BP5L, SHOC2, SINHCAF, SIRT7, SLC22A5, SLC25A22, SLC25A5, SLC25A51,
SLC2A14, SLC35B2, SLC35D2, SLC35F3, SLC38A2, SLC3A2, SLC44A3, SMPD4, SMTN, SMURF2, SNAP29, SNX32, SOWAHC, SOX10, SOX9, SPAG9, SPNS1, SPTSSA, SRD5A3, SRI, SRSF4, SRSF5, SSX5, STN1, SUCLG1,
SUZ12, SVBP, TADA1, TADA2A, TAF13, TAF1D, TAF4, TAF6L, TBC1D10B, TBC1D9B, TBX2, TCERG1, TEF, TEFM, TGOLN2, THAP5, THOC6, THUMPD2, TIMMDC1, TIPARP, TIPRL, TLCD1, TM2D2, TMEM151A, TMEM169,
TMEM230, TMEM39B, TMEM44, TMSB10, TOR2A, TRIM28, TRIM61, TRIM9, TRMT61B, TRNP1, TRPM4, TSC22D2, TSLIG3B, TSLIG3C, TSPOAP1, TTC9C, TTLL11, TWF2, TXNRD1, UBAP2, UBE2Q1, UBE2S, UBE2Z, UBIAD1, UBR5,
UCHL5, UGT1A3, ULBP2, UQCC1, UQCC3, UQCR11, USP18, VASP, VCPKMT, VEZF1, VOPP1, VPS53, VPS54, VWCE, WASHC2C, WBP1L, WDR26, WDR48, WHR1, WWTR1, XKR8, XYLT2, YEATS2, YJEFN3, ZBTB12,
ZDHHC11, ZFAND5, ZFC3H1, ZMYM2, ZNF143, ZNF205, ZNF322, ZNF329, ZNF417, ZNF486, ZNF658, ZNF730, ZNF91, ZNHIT1, ZSWIM8, ZZZ3

Gene list: CHLA-57
